Organism: Homo sapiens
Source: DSigDB
Evidence: ChEMBL activity

Targets (1):
- HPGD (15-hydroxyprostaglandin dehydrogenase): Potency 17782.8 nM

Compound: CHEMBL267475
